Organism: Homo sapiens
Source: CellMarker 2.0
Tissue: Peripheral blood
Condition: normal

Marker genes (33):
- ACTB (actin beta): experiment (PMID 34950144)
- ACTG1 (actin gamma 1): experiment (PMID 34950144)
- CCR7 (C-C motif chemokine receptor 7): experiment (PMID 33296687, 34721400)
- CD27 (CD27 molecule): experiment (PMID 30728327)
- CD28 (CD28 molecule): experiment (PMID 30728327)
- CD3: experiment (PMID 31552044, 33692781, 33815388)
- CD3D (CD3 delta subunit of T-cell receptor complex): experiment (PMID 33363531, 33936072, 34620862, 35250975)
- CD3E (CD3 epsilon subunit of T-cell receptor complex): experiment (PMID 32788748, 33717140)
- CD3G (CD3 gamma subunit of T-cell receptor complex): experiment (PMID 33296687)
- CD4 (CD4 molecule): experiment (PMID 12000723, 20868565, 28263960, 31354747, 31552044, 32788748, 33296687, 33677468, 33692781, 33717140, 33815388, 33936072); single-cell sequencing (PMID 29230012)
- CD40LG (CD40 ligand): reported as CD154; experiment (PMID 34950144)
- CD44 (CD44 molecule (IN blood group)): experiment (PMID 30728327)
- CTLA4 (cytotoxic T-lymphocyte associated protein 4): single-cell sequencing (PMID 29230012)
- FOXP3 (forkhead box P3): experiment (PMID 34621271)
- IL12RB1 (interleukin 12 receptor subunit beta 1): experiment (PMID 34702946)
- IL2RA (interleukin 2 receptor subunit alpha): single-cell sequencing (PMID 29230012)
- IL4R (interleukin 4 receptor): experiment (PMID 34702946)
- IL7R (interleukin 7 receptor): reported as CD127; experiment (PMID 30728327, 34324441, 34620862, 34702946, 35046942)
- LTB (lymphotoxin beta): experiment (PMID 28263960, 34324441, 35046942)
- MYO1G (myosin IG): experiment (PMID 34950144)
- PFN1 (profilin 1): experiment (PMID 34950144)
- PTPRC (protein tyrosine phosphatase receptor type C): reported as CD45; experiment (PMID 33692781)
- RORA (RAR related orphan receptor A): experiment (PMID 34324441)
- S100A10 (S100 calcium binding protein A10): experiment (PMID 34950144)
- S100A11 (S100 calcium binding protein A11): experiment (PMID 34950144)
- S100A4 (S100 calcium binding protein A4): experiment (PMID 33482359, 34950144)
- SELL (selectin L): experiment (PMID 33363531, 34721400)
- SLC2A1 (solute carrier family 2 member 1): reported as GLUT1; experiment (PMID 24335483)
- STAT4 (signal transducer and activator of transcription 4): experiment (PMID 34702946)
- STAT6 (signal transducer and activator of transcription 6): experiment (PMID 34702946)
- TCF7 (transcription factor 7): experiment (PMID 34721400)
- TNFAIP3 (TNF alpha induced protein 3): experiment (PMID 34324441)
- TUBB (tubulin beta class I): experiment (PMID 34950144)

Cell type: CD4+ T cell, Peripheral blood
Cell Ontology: CL:0000624
Papers: Peripheral blood and granuloma CD4(+)CD28(-) T cells are a major source of interferon-gamma and tumor necrosis factor-alpha in Wegener's granulomatosis. The American journal of pathology 2002 (PMID 12000723) | Imbalance of Th17 to Th1 cells in Behcet's disease. Clinical and experimental rheumatology 2010 (PMID 20868565) | Increased glucose metabolic activity is associated with CD4+ T-cell activation and depletion during chronic HIV infection. AIDS (London, England) 2013 (PMID 24335483) | Visualization and analysis of single-cell RNA-seq data by kernel-based similarity learning. Nature methods 2017 (PMID 28263960) | Estimation of immune cell content in tumour tissue using single-cell RNA-seq data. Nature communications 2017 (PMID 29230012) | Mass cytometry identifies distinct CD4+ T cell clusters distinguishing HIV-1-infected patients according to antiretroviral therapy initiation. JCI insight 2019 (PMID 30728327) | CD4 + CD25 + LAG3 + T Cells With a Feature of Th17 Cells Associated With Systemic Lupus Erythematosus Disease Activity. Frontiers in immunology 2019 (PMID 31354747) | Flow Cytometric-Based Analysis of Defects in Lymphocyte Differentiation and Function Due to Inborn Errors of Immunity. Frontiers in immunology 2019 (PMID 31552044)
